Organism: Homo sapiens
Source: GenCC gene-disease validity submissions

Genes (1):
- CA8 (carbonic anhydrase 8 (inactive)): strong (autosomal recessive, Labcorp Genetics (formerly Invitae)) PMID:19461874 PMID:21812104; definitive (autosomal recessive, G2P) PMID:19461874 PMID:21937992

Disease: cerebellar ataxia, intellectual disability, and dysequilibrium syndrome 3
Identifier: MONDO:0013188
